cold acclimation
Arabidopsis thaliana, Gene Ontology annotations

Any process that increases freezing tolerance of an organism in response to low, nonfreezing temperatures.

Identifier: GO:0009631
Parent terms: is a response to cold
Aspect: biological process
Evidence codes: IBA biological aspect of ancestor; IDA direct assay; IEA electronic annotation; IEP expression pattern; IGI genetic interaction; IMP mutant phenotype; ISS sequence or structural similarity

Genes annotated directly (60):
- ADA2B (ADA2 2B): acts upstream of or within, IMP PMID:12615937
- AIP3 (ABI3-interacting protein 3): acts upstream of negative effect, IMP PMID:28412546
- AT1G06960 (RNA-binding (RRM/RBD/RNP motifs) family protein): acts upstream of or within, IMP PMID:29764987
- AT1G18740 (ROH1, putative (DUF793)): acts upstream of or within, IMP PMID:31297122 | acts upstream of or within positive effect, IMP PMID:32664862
- AT2G03740 (late embryogenesis abundant domain-containing protein / LEA domain-containing protein): acts upstream of or within, IDA PMID:28109185 | involved in, IBA
- AT2G42560 (late embryogenesis abundant domain-containing protein / LEA domain-containing protein): acts upstream of or within, IDA PMID:28109185 | involved in, IBA
- AT2G46810 (basic helix-loop-helix (bHLH) DNA-binding superfamily protein): acts upstream of or within, IMP PMID:30072714
- AT3G02790 (zinc finger (C2H2 type) family protein): involved in, IMP PMID:27813110
- AT3G53770 (late embryogenesis abundant 3 (LEA3) family protein): involved in, IDA PMID:33474748
- AT3G55160 (thyroid adenoma-associated-like protein): acts upstream of or within, IGI with TOR PMID:30098100
- AT3G55580 (Regulator of chromosome condensation (RCC1) family protein): acts upstream of or within, IMP PMID:26393916
- AT3G61950 (basic helix-loop-helix (bHLH) DNA-binding superfamily protein): acts upstream of or within, IMP PMID:30072714
- AT4G31420 (Zinc finger protein 622): acts upstream of or within, IGI with FZF PMID:29382692
- AZI1 (azelaic acid induced 1): involved in, IMP PMID:21492954
- CAX1 (cation exchanger 1): acts upstream of or within, IMP PMID:14630965
- CBF1 (C-repeat/DRE binding factor 1): acts upstream of or within, IMP PMID:18093929; IMP PMID:9525853; IEP PMID:9735350
- CBF2 (C-repeat/DRE binding factor 2): acts upstream of or within, IMP PMID:15356394
- COR15A (cold-regulated 15a): acts upstream of or within, IDA PMID:1567390; IMP PMID:25096979 | involved in, IDA PMID:11038526; IEP PMID:16668917; IMP PMID:17384167; IDA PMID:18540080; 2 more
- COR15B (cold regulated 15b): acts upstream of or within, IMP PMID:25096979 | involved in, IBA
- COR314-TM2 (cold regulated 314 thylakoid membrane 2): acts upstream of or within, IMP PMID:18643950 | involved in, IBA
- COR413-PM1 (cold regulated 413 plasma membrane 1): acts upstream of or within, IEP PMID:12746512 | involved in, IBA
- COR413IM1 (COLD REGULATED 314 INNER MEMBRANE 1): acts upstream of or within, IEP PMID:12746512; IMP PMID:18643950 | involved in, IBA
- COR47 (cold-regulated 47): acts upstream of or within, IGI with RAB18 PMID:15356392; ISS PMID:1731964 | involved in, IBA
- CP29 (chloroplast RNA-binding protein 29): acts upstream of or within, IMP PMID:23110894 | involved in, IMP PMID:23110894
- CRLK1 (Protein kinase superfamily protein): involved in, IMP PMID:20026608; IMP PMID:20724845; IDA PMID:23857079; IBA
- CSDP1 (cold shock domain protein 1): involved in, IGI PMID:19258348; IBA
- CSP3 (cold shock domain protein 3): involved in, IMP PMID:19556243; IBA
- DI21 (drought-induced 21): involved in, IEP PMID:16463051; IDA PMID:33474748
- DREB1A (dehydration response element B1A): acts upstream of or within, IMP PMID:18093929
- ERD10 (Dehydrin family protein): acts upstream of or within, IGI with LTI30 PMID:15356392 | involved in, IMP PMID:20054552; IBA
- FAB1 (fatty acid biosynthesis 1): involved in, IMP PMID:12148534
- FRO1: acts upstream of or within, IMP PMID:12084824
- FUM2 (FUMARASE 2): acts upstream of or within, IMP PMID:27440755
- FZF (Zinc finger protein 622): acts upstream of or within, IGI with AT4G31420 PMID:29382692; IMP PMID:31914389
- GR-RBP2 (glycine-rich RNA-binding protein 2): involved in, IMP PMID:17376161
- GRF3: involved in, IMP PMID:25122152
- GRP2 (glycine rich protein 2): involved in, IGI PMID:19258348; IBA
- KIN1 (stress-responsive protein (KIN1) / stress-induced protein (KIN1)): acts upstream of or within, IDA PMID:2151730 | involved in, IBA
- LEA18 (Late embryogenesis abundant protein, group 1 protein): involved in, IDA PMID:27006402
- LEA3 (Late embryogenesis abundant 3 (LEA3) family protein): involved in, IDA PMID:33474748
- LEA4-5 (Late Embryogenesis Abundant 4-5): involved in, IDA PMID:27006402
- LOS1 (Ribosomal protein S5/Elongation factor G/III/V family protein): involved in, IMP PMID:12032361
- LSM1A (Small nuclear ribonucleoprotein family protein): acts upstream of or within, IMP PMID:26764377 | involved in, IEA
- LSM1B (Small nuclear ribonucleoprotein family protein): acts upstream of or within, IMP PMID:26764377 | involved in, IEA
- LTI30 (dehydrin family protein): acts upstream of or within, IGI with ERD10 PMID:15356392 | involved in, IBA
- MED32 (mediator of RNA polymerase II transcription subunit-like protein): acts upstream of or within, IMP PMID:24415770 | involved in, IEA
- MEKK1 (MAPK/ERK kinase kinase 1): involved in, IDA PMID:23857079
- MKK2 (MAP kinase kinase 2): acts upstream of or within, IMP PMID:15225555 | involved in, IDA PMID:23857079
- MSRB3 (methionine sulfoxide reductase B3): involved in, IMP PMID:17956860
- PFD3 (prefoldin 3): acts upstream of negative effect, IMP PMID:28412546
- PFD5 (prefoldin 5): acts upstream of negative effect, IMP PMID:28412546
- RAB18: acts upstream of or within, IGI with COR47 PMID:15356392 | involved in, IBA
- RBP31 (31-kDa RNA binding protein): acts upstream of or within, IMP PMID:23110894
- RHL41 (C2H2-type zinc finger family protein): acts upstream of or within, IMP PMID:15634197
- SAG21 (senescence-associated gene 21): involved in, IDA PMID:33474748
- SEX1 (Pyruvate phosphate dikinase, PEP/pyruvate binding domain-containing protein): acts upstream of or within, IMP PMID:15894744
- SWP (RNA polymerase II transcription mediator): acts upstream of or within, IMP PMID:24415770
- TAPX (thylakoidal ascorbate peroxidase): acts upstream of or within, IMP PMID:22334687
- TTL: acts upstream of or within negative effect, IMP PMID:32664862
- VOZ1 (vascular plant one zinc finger protein): involved in, IGI with VOZ2 PMID:23167462

Genes annotated directly: involved in, IBA (12):
- GRP2B (glycine-rich protein 2B)
- AT5G53820 (Late embryogenesis abundant protein (LEA) family protein)
- AT2G03850 (Late embryogenesis abundant protein (LEA) family protein)
- XERO1 (dehydrin xero 1)
- LEA (dehydrin LEA)
- AT5G38760 (Late embryogenesis abundant protein (LEA) family protein)
- ERD14 (Dehydrin family protein)
- AT4G39130 (Dehydrin family protein)
- AT3G02480 (Late embryogenesis abundant protein (LEA) family protein)
- ECP63 (embryonic cell protein 63)
- AT2G23680 (Cold acclimation protein WCOR413 family)
- KIN2 (stress-responsive protein (KIN2) / stress-induced protein (KIN2) / cold-responsive protein (COR6.6) / cold-regulated protein (COR6.6))

Shown not to apply (2):
- SGT (UDP-Glycosyltransferase superfamily protein): involved in, IGI with UGT80B1 PMID:19641030
- UGT80B1 (UDP-Glycosyltransferase superfamily protein): involved in, IGI with SGT PMID:19641030
